late endosome lumen
Homo sapiens, Harmonizome dataset GO Cellular Component Annotations 2025

The volume enclosed by the membrane of a late endosome. (Gene Ontology, GO_0031906)

Link: http://amigo.geneontology.org/amigo/term/GO:0031906
Set type: cellular component
Association: gene-cellular component associations from curated gene annotations
Measurement: association by literature curation

Genes (9):
- CTSH (cathepsin H)
- PGA5 (pepsinogen A5)
- SFTPB (surfactant protein B)
- SFTPC (surfactant protein C)
- NAPSA (napsin A aspartic peptidase)
- PGA3 (pepsinogen A3)
- IL12A (interleukin 12A)
- IL12B (interleukin 12B)
- PGA4 (pepsinogen A4)
